GO term: peptidyl-lysine dimethylation
Species: Homo sapiens
Database: Gene Ontology annotations
Description: The methylation of peptidyl-lysine to form peptidyl-N6,N6-dimethyl-L-lysine.
Identifier: GO:0018027
Parent terms: is a peptidyl-lysine methylation
Aspect: biological process
Evidence codes: IDA direct assay; ISS sequence or structural similarity

Genes annotated directly (5):
- CSKMT (citrate synthase lysine methyltransferase): involved in, IDA PMID:28391595
- EHMT1 (euchromatic histone lysine methyltransferase 1): involved in, IDA PMID:20118233
- EHMT2 (euchromatic histone lysine methyltransferase 2): involved in, IDA PMID:20118233
- SETD7 (SET domain containing 7, histone lysine methyltransferase): involved in, IDA PMID:17108971
- SMYD2 (SET and MYND domain containing 2): involved in, ISS
